Organism: Homo sapiens
Source: GeneSigDB
Tissue: Viral
Study organism: Human
Platform: Custom cDNA Array
Source paper: PMID 18310659, TableS21

Genes (62):
ADAMTS2 ADAMTS5 ATP1A2 BAG3 BIRC3 CA2 CARD9 CCL20 CD40LG CD74 CDKL3 CHRNE CXCL10 CXCL2 CXCL3 CXCL5 CXCL8 CYP17A1 CYP27A1 DEFB4A DIRAS3 DNAJB1 DNAJB4 DPYSL4 ECM2
EDN1 GCKR HLA-DQA1 HLA-DRA HSPA1A HSPA1B HSPH1 IL17B JPH3 KCNAB1 KLRB1 KLRF1 LCN2 LGALS14 LIN7A LTB MAGEA8 MAP2K5 MAP2K7 MTHFR NECTIN1 NRTN PECR PRL RGS2
RHAG RRAD SERPINH1 SLIT3 STATH STON1 SULT2A1 TECTA TFEC TNFAIP3 UBD ZFY

Signature: Viral_Maruyama08_64genes
Supplementary Table 2. Genes regulated by RASSF2A.
